Organism: Mus musculus
Source: Alliance of Genome Resources curated wild-type expression
Aspect: anatomical structure

Genes expressed here (1):
- Chrd (chordin): (TS23, RNA in situ) PMID:10767089

Structure: hindlimb digit 5 interphalangeal joint
Identifier: EMAPA:26478
Parent terms: is a hindlimb interphalangeal joint; part of hindlimb digit 5
